# lethality throughout fetal growth and development

Organism: Mus musculus (genes given as human orthologs)
Source: Harmonizome dataset MPO Gene-Phenotype Associations
Set type: phenotype
Association: gene-phenotype associations from phenotyping studies of knockout mice
Measurement: association by various assays depending on phenotype

death anytime between the completion of organogenesis and birth (Mus: E14 to approximately E18.5) (Mammalian Phenotype Ontology, MP_0006208)

Genes (327):
SPTBN1, TGFBR3, CHRD, SENP1, LIG4, CHD2, GABPA, KLF2, EPO, PBRM1, XRCC4, MEGF8, CR1L, CHD7, MEN1, DAAM1, ACO1, ZFPM2, CPAP, NPRL3, SPI1, ADM, APAF1, TAL1, EPOR,
CBFB, CLEC1B, RAP1B, PHF13, FOXF1, FLRT2, IGF2, PLVAP, HS6ST1, NEK7, PDGFB, TIE1, RYR2, F11R, FOXP1, CAPN2, ZFPM1, TULP3, CUL4B, PKD1L1, HSD17B2, INPP5E, SPTAN1, GDF1, FOXB1,
MTF1, F2, VEZF1, INSM1, LHX2, ANGPTL4, NCOR1, OXSR1, RB1, CUL7, FKBP1A, MORF4L1, TMOD3, S1PR1, SERPINC1, BLM, PROS1, LY6E, GFI1B, IKBKB, MRTFB, RAF1, LAMA5, NFE2L1, TRIO,
TH, ELAVL1, CITED2, OSR1, BMPR2, PDE2A, TRIM71, MAP3K4, FBXW8, SOD2, VEGFC, NCOA6, CSNK1D, SLC20A1, TGFB1, WDR19, CBL, CRKL, UBE2L3, SLX4, ASXL1, SOS1, ADAM17, PAX3, SCRIB,
RTL1, EP300, GAB1, BAG6, CTBP2, SOX4, UBE4B, WT1, LARP7, TMEM231, PTK2, FUZ, MYL2, HTT, RASA3, ERBB3, SOX18, COP1, EPAS1, YBX1, PKD2, FGFRL1, SRSF10, TBX3, BRCA2,
MET, PCSK6, FGFR1, INTU, RXRA, CDKN1C, OVOL1, LIG1, PKD1, SEC24B, GGCX, CXCR4, TCEA1, IKZF1, FLVCR1, SHH, SEL1L, SUMO1, HHEX, FOXQ1, SAV1, C1GALT1, JUN, MCM4, GLRX3,
KMT2A, PRKD1, IFT88, CACNA1C, PAK1IP1, GNB1, GJA1, SMN1, CXCL12, PALLD, SPEN, FES, PDPN, PBX1, RAD50, MAP3K1, LSR, SOCS3, NUAK2, KIT, GJB5, SIRT1, BRD1, UBC, FBXL20,
MECOM, B9D1, RAPGEF2, STAG1, PSEN1, TLE3, PIK3CB, TACC3, FLNA, GATA4, CREBBP, ITGB1, GRHL2, MKS1, TSC2, PARVA, GFUS, MGAT2, PDGFRB, MED31, DOCK1, JUP, STK11, TCF7L1, TBX2,
KITLG, PHOX2B, IL6ST, MEIS1, HES1, PROX1, NFAT5, BIRC6, THOC1, NFATC1, SREBF1, VEGFA, RNF4, PON3, PRDM1, NF1, LGR4, MAF, TAB1, NDST1, AIP, NCOR2, TCTN1, CALCRL, ZFP57,
FOXJ1, MFN2, SKI, PHACTR4, TFPI, KDM2B, IFT140, TP53, STIM1, BMP4, PTH1R, ETV5, STX1A, ATMIN, APC, YY1, JARID2, SHOX2, SALL4, GRK2, MAPK14, SP2, ATE1, HOXA13, CALR,
LTBP1, GSK3B, CD274, MYB, PAM, JAK2, PDGFRA, IGF2R, PTPN9, KAT6A, NPM1, MAB21L2, ADGRL2, KLF1, TLL1, CHST14, EGFL7, RUNX1, ZBTB7A, FGF19, ABCA1, COL4A2, PKNOX1, RCE1, SSBP3,
EGFR, AMBRA1, RELA, KLF3, GSN, CARM1, TBK1, DNMT3B, FOXM1, TRAF2, POR, ACTC1, GATA2, CRK, ADGRA2, GATA1, TRPM6, BICC1, NEDD4, RAI1, MYH10, LRP1, PDS5B, RAD9B, RICTOR,
ARIH2, KIDINS220, IFT38, DICER1, RUNX2, GBE1, RYR1, HEG1, PAX2, FRAS1, PITX2, E2F3, PTCH1, GJB2, PATZ1, COL4A1, POU2F1, NOG, F2R, HEXIM1, CREB1, RB1CC1, ARF6, MTHFD2, WNT1,
HGF, RAMP2

Link: http://www.informatics.jax.org/searches/Phat.cgi?id=MP:0006208
